Gene set: Pyridoxal phosphate-dependent transferase
Species: Homo sapiens
Database: Harmonizome dataset InterPro Predicted Protein Domain Annotations
Link: https://www.ebi.ac.uk/interpro/entry/IPR015424
Set type: protein domain
Association: protein-protein domain associations by sequence similarity to domain signatures
Measurement: association by computational motif search

Genes (41):
ABAT ALAS2 AADAT GPT2 SPTLC1 GAD1 AGXT2 PSAT1 SGPL1 KYAT1 LOC102724985 SHMT2 GADL1 DDC GCAT OAT AGXT SPTLC2 HDC SHMT1 GOT1L1 GAD2 TAT CSAD SEPSECS
PHYKPL GOT2 ETNPPL ALAS1 GLDC NFS1 SPTLC3 SCLY CTH KYAT3 ACCSL KYNU GPT ACCS MOCOS GOT1
